Organism: Homo sapiens
Source: miEAA, NPInter precursor

microRNAs (1):
- hsa-mir-222

microRNA set: ZFYVE9
